# pericardial edema

Organism: Mus musculus
Source: Mouse Genome Informatics, Mammalian Phenotype annotations of single-gene genotypes

accumulation of watery fluid in the pericardial sac of the heart

Genes whose perturbation gives this phenotype (85):
- Ccm2 (cerebral cavernous malformation 2): Ccm2<tm1.1Etl>/Ccm2<tm1.1Etl> PMID:19259391; Ccm2<Gt(RRG051)Byg>/Ccm2<Gt(RRG051)Byg> PMID:19151727; Ccm2<tm1Sbn>/Ccm2<tm1Sbn> PMID:21596842
- Cdh2 (cadherin 2): Cdh2<Gt(OST49160)Lex>/Cdh2<Gt(OST49160)Lex> PMID:15614770
- Dnaaf2 (dynein, axonemal assembly factor 2): Dnaaf2<tm1.1(KOMP)Vlcg>/Dnaaf2<tm1.1(KOMP)Vlcg> PMID:31107948
- Smo (smoothened, frizzled class receptor): Smo<bnb>/Smo<bnb> PMID:9636176
- Tal1 (T cell acute lymphocytic leukemia 1): Tal1<tm2Wehi>/Tal1<tm2Wehi> PMID:10572089
- Abi1 (abl interactor 1): Abi1<tm1.2Lko>/Abi1<tm1.2Lko> PMID:21482783
- Ttn (titin): Ttn<shru>/Ttn<shru> PMID:15136139; Ttn<tm1Brge>/Ttn<tm1Brge> PMID:19406126
- Mrtfa (myocardin related transcription factor A): Mrtfa<tm1Swm>/Mrtfa<tm1Swm> PMID:16847333
- Bmp10 (bone morphogenetic protein 10): Bmp10<tm1.1(Gdf2)Minh>/Bmp10<tm1.1(Gdf2)Minh> PMID:23812757
- Zfpm2 (zinc finger protein, multitype 2): Zfpm2<tm1Jml>/Zfpm2<tm1Jml> PMID:10888889
- Naca (nascent polypeptide-associated complex alpha polypeptide): Naca<tm1Dsr>/Naca<tm1Dsr> PMID:21071677
- Cep164 (centrosomal protein 164): Cep164<tm1a(EUCOMM)Wtsi>/Cep164<tm1a(EUCOMM)Wtsi> PMID:29244804
- Hacd2 (3-hydroxyacyl-CoA dehydratase 2): Hacd2<tm1b(EUCOMM)Hmgu>/Hacd2<tm1b(EUCOMM)Hmgu> PMID:36693621
- Por (cytochrome p450 oxidoreductase): Por<tm1Cbk>/Por<tm1Cbk> PMID:11742006
- Dnmt3l (DNA methyltransferase 3-like): Dnmt3l<tm1Bes>/Dnmt3l<tm1Bes> PMID:11719692
- Ift57 (intraflagellar transport 57): Ift57<tm1Dwni>/Ift57<tm1Dwni> PMID:17027958; Ift57<tm2Dwni>/Ift57<tm2Dwni> PMID:17027958
- Has2 (hyaluronan synthase 2): Has2<tm1Jam>/Has2<tm1Jam> PMID:10930438
- Fbxw7 (F-box and WD-40 domain protein 7): Fbxw7<tm1Kin>/Fbxw7<tm1Kin> PMID:14672936
- Cflar (CASP8 and FADD-like apoptosis regulator): Cflar<tm1Mak>/Cflar<tm1Mak> PMID:10894163
- Cep20 (centrosomal protein 20): Cep20<tm1.1(KOMP)Vlcg>/Cep20<tm1.1(KOMP)Vlcg> PMID:33686659
- Eng (endoglin): Eng<tm1Mle>/Eng<tm1Mle> PMID:10562296
- Rb1 (RB transcriptional corepressor 1): Rb1<tm1Tyj>/Rb1<tm1Tyj> PMID:1406933
- Kif3a (kinesin family member 3A): Kif3a<tm1Gsn>/Kif3a<tm1Gsn> PMID:10220415; Kif3a<tm1Gsn>/Kif3a<+> PMID:10220415
- Tdg (thymine DNA glycosylase): Tdg<tm1.1Abc>/Tdg<tm1.1Abc> PMID:21722948
- Csnk2a1 (casein kinase 2, alpha 1 polypeptide): Csnk2a1<tm1Dcs>/Csnk2a1<tm1Dcs> PMID:17954558
- Map3k7 (mitogen-activated protein kinase kinase kinase 7): Map3k7<Gt(XB444)Byg>/Map3k7<Gt(XB444)Byg> PMID:16556914
- 2700049A03Rik (RIKEN cDNA 2700049A03 gene): 2700049A03Rik<tm1.2Arte>/2700049A03Rik<tm1.2Arte> PMID:21750036
- Tbx4 (T-box 4): Tbx4<tm1Pa>/Tbx4<tm1Pa> PMID:12736212; Tbx4<tm1.1Pa>/Tbx4<tm1.1Pa> PMID:12736212
- Sox7 (SRY (sex determining region Y)-box 7): Sox7<tm1.1Dsco>/Sox7<tm1.1Dsco> PMID:22723016
- Pibf1 (progesterone immunomodulatory binding factor 1): Pibf1<tm1.1(KOMP)Vlcg>/Pibf1<tm1.1(KOMP)Vlcg> PMID:34241634
- Nprl3 (nitrogen permease regulator-like 3): Nprl3<tm1.1Drhi>/Nprl3<tm1.1Drhi> PMID:22538705
- Rad51d (RAD51 paralog D): Rad51d<tm1Jcs>/Rad51d<tm1Jcs> PMID:10705376
- Rnf7 (ring finger protein 7): Rnf7<Gt(XE423)Byg>/Rnf7<Gt(XE423)Byg> PMID:22118770
- S1pr1 (sphingosine-1-phosphate receptor 1): S1pr1<tm1Rlp>/S1pr1<tm1Rlp> PMID:11032855
- Hira (histone cell cycle regulator): Hira<tm1Pjs>/Hira<tm1Pjs> PMID:11884616
- l4Jus25: l4Jus25/l4Jus25 PMID:19267930
- Itgav (integrin alpha V): Itgav<tm1Hyn>/Itgav<tm1Hyn> PMID:9827803
- Apela (apelin receptor early endogenous ligand): Apela<tm1.2Brre>/Apela<tm1.2Brre> PMID:28663440
- Numb (NUMB endocytic adaptor protein): Numb<tm1.1Zili>/Numb<tm1.1Zili> PMID:11412999
- Zfpm1 (zinc finger protein, multitype 1): Zfpm1<tm1.1Esv>/Zfpm1<tm1.1Esv> PMID:20010697
- Grk2 (G protein-coupled receptor kinase 2): Grk2<tm1.1Gwd>/Grk2<tm1.1Gwd> PMID:17008600
- C2cd3 (C2 calcium-dependent domain containing 3): C2cd3<hty>/C2cd3<hty> PMID:19004860; C2cd3<hty>/C2cd3<Gt(AG0177)Wtsi> PMID:19004860; C2cd3<em1Brgm>/C2cd3<em1Brgm> PMID:34211969
- 4933427D14Rik (RIKEN cDNA 4933427D14 gene): 4933427D14Rik<tm1.1(KOMP)Vlcg>/4933427D14Rik<tm1.1(KOMP)Vlcg> PMID:34241634
- Adgrg6 (adhesion G protein-coupled receptor G6): Adgrg6<tm1Taki>/Adgrg6<tm1Taki> PMID:24082093
- Tcea1 (transcription elongation factor A (SII) 1): Tcea1<tm1Skmz>/Tcea1<tm1Skmz> PMID:16581793
- Foxh1 (forkhead box H1): Foxh1<tm1Jlw>/Foxh1<tm1Jlw> PMID:15363409
- Fbxl5 (F-box and leucine-rich repeat protein 5): Fbxl5<L5Jcs32>/Fbxl5<L5Jcs32> PMID:16024820
- Myl7 (myosin, light polypeptide 7, regulatory): Myl7<tm1(cre)Krc>/Myl7<tm1(cre)Krc> PMID:14573518
- Kdm6a (lysine (K)-specific demethylase 6A): Kdm6a<Gt(RRA094)Byg>/Kdm6a<Gt(RRA094)Byg> PMID:23028370; Kdm6a<tm1b(EUCOMM)Wtsi>/Kdm6a<tm1b(EUCOMM)Wtsi> PMID:23028370
- Epor (erythropoietin receptor): Epor<tm1Jae>/Epor<tm1Jae> PMID:10409505
- Bicra (BRD4 interacting chromatin remodeling complex associated protein): Bicra<em1Hzhg>/Bicra<em1Hzhg> PMID:36745292; Bicra<em2Hzhg>/Bicra<em2Hzhg> PMID:36745292
- Disp1 (dispatched RND transporter family member 1): Disp1<icb>/Disp1<icb> PMID:12372258
- Wnk1 (WNK lysine deficient protein kinase 1): Wnk1<Gt(OST38262)Lex>/Wnk1<Gt(OST38262)Lex> PMID:19644017
- Mapk7 (mitogen-activated protein kinase 7): Mapk7<tm1Kda>/Mapk7<tm1Kda> PMID:12093914
- Pkp2 (plakophilin 2): Pkp2<tm1Wbm>/Pkp2<tm1Wbm> PMID:15479741
- Mib1 (MIB E3 ubiquitin protein ligase 1): Mib1<tm1Art>/Mib1<tm1Art> PMID:16061358
- Mrtfb (myocardin related transcription factor B): Mrtfb<tm1Eno>/Mrtfb<tm1Eno> PMID:16204380
- Tbx3 (T-box 3): Tbx3<tm1Jcib>/Tbx3<tm1Jcib> PMID:17460765
- Flt4 (FMS-like tyrosine kinase 4): Flt4<tm1Ali>/Flt4<tm1Ali> PMID:9794766
- Nkx2-5 (NK2 homeobox 5): Nkx2-5<tm1Wehi>/Nkx2-5<tm1Wehi> PMID:7628699
- Aip (aryl-hydrocarbon receptor-interacting protein): Aip<tm1Bra>/Aip<tm1Bra> PMID:17916558
- Shox2 (SHOX homeobox 2): Shox2<tm1Acgg>/Shox2<tm1Acgg> PMID:17372176
- Notch2 (notch 2): Notch2<tm2Grid>/Notch2<tm2Grid> PMID:16397869; Notch2<tm3.1Grid>/Notch2<tm3.1Grid> PMID:16397869
- Pkn2 (protein kinase N2): Pkn2<tm1a(KOMP)Wtsi>/Pkn2<tm1a(KOMP)Wtsi> PMID:26774483
- Cfl1 (cofilin 1, non-muscle): Cfl1<c5>/Cfl1<c5> PMID:23406901
- Epo (erythropoietin): Epo<tm1Jae>/Epo<tm1Jae> PMID:10409505
- Ube4b (ubiquitination factor E4B): Ube4b<tm1Kei>/Ube4b<tm1Kei> PMID:16314518
- Nup133 (nucleoporin 133): Nup133<mermaid>/Nup133<mermaid> PMID:18539113
- Nodal (nodal growth differentiation factor): Nodal<TgR(MPSVNeo)413.dRob>/Nodal<tm4Rob> PMID:12842913
- Tbx2 (T-box 2): Tbx2<tm1Pa>/Tbx2<tm1Pa> PMID:15459098
- Kras (Kras proto-oncogene, GTPase): Kras<tm1Tyj>/Kras<tm1Tyj> PMID:9334313
- Dll4 (delta like canonical Notch ligand 4): Dll4<tm1Jrt>/Dll4<tm1Jrt> PMID:15466159
- Rev3l (REV3 like, DNA directed polymerase zeta catalytic subunit): Rev3l<tm1Rwd>/Rev3l<tm1Rwd> PMID:11050392
- Intu (inturned planar cell polarity protein): Intu<tm1.2Aliu>/Intu<tm1.2Aliu> PMID:20067783
- Dync2li1 (dynein cytoplasmic 2 light intermediate chain 1): Dync2li1<tm1Aar>/Dync2li1<tm1Aar> PMID:15371312
- Flrt2 (fibronectin leucine rich transmembrane protein 2): Flrt2<tm1Rob>/Flrt2<tm1Rob> PMID:21350012
- Hhex (hematopoietically expressed homeobox): Hhex<tm1Cwb>/Hhex<tm1Cwb> PMID:15459110
- Cxadr (coxsackie virus and adenovirus receptor): Cxadr<tm1Dvst>/Cxadr<tm1Dvst> PMID:16079292
- Ago2 (argonaute RISC catalytic subunit 2): Ago2<tm1Ghan>/Ago2<tm1Ghan> PMID:15284456
- Mir1a-2 (microRNA 1a-2): Mir1a-2<tm1Dsr>/Mir1a-2<tm1Dsr> PMID:17397913
- Ift46 (intraflagellar transport 46): Ift46<tm1Cnu>/Ift46<tm1Cnu> PMID:25722189
- Rasip1 (Ras interacting protein 1): Rasip1<tm1.1Wye>/Rasip1<tm1.1Wye> PMID:23886837
- Pdgfra (platelet derived growth factor receptor, alpha polypeptide): Pdgfra<tm2Sor>/Pdgfra<tm2Sor> PMID:9226440; Pdgfra<tm1Sor>/Pdgfra<tm1Sor> PMID:9226440
- Baiap2 (brain-specific angiogenesis inhibitor 1-associated protein 2): Baiap2<Gt(XG757)Byg>/Baiap2<Gt(XG757)Byg> PMID:28067313
- Fuz (fuzzy planar cell polarity protein): Fuz<Gt(AN0439)Wtsi>/Fuz<Gt(AN0439)Wtsi> PMID:19877275

Identifier: MP:0001787
Synonyms: pericardial oedema; pericardial sac edema; pericardial sac oedema; pericardium edema; pericardium oedema
Parent terms: is a edema; is a abnormal pericardial cavity morphology
